tonsillitis
Danio rerio, Alliance of Genome Resources disease annotations

An upper respiratory tract disease which is characterized by inflammation of the tonsils resulting from bacterial (Group A streptococcus) and viral (Epstein-Barr virus, adenovirus) infections. Symptoms include a severe sore throat, painful or difficult swallowing, coughing, headache, myalgia, fever and chills.

Identifier: DOID:10456
Synonyms: chronic tonsillitis; throat infection - tonsillitis; Tonsillitides
Parent terms: is a pharyngitis; is a upper respiratory tract disease
Evidence codes: IEA electronic annotation

Associated genes (1):
- igfbp3 (insulin like growth factor binding protein 3): marker via orthology, IEA based on IGFBP3 (Hsa)
